# GO0045309 protein phosphorylated amino acid binding

Organism: Mus musculus
Source: miEAA, miRWalk GO mature

microRNAs (6):
mmu-miR-340-5p mmu-miR-15a-5p mmu-let-7b-5p mmu-miR-7b-5p mmu-miR-297a-5p mmu-miR-181a-5p
